Gene list: WP_DELTA_NOTCH_SIGNALING_PATHWAY
Species: Mus musculus
Database: MSigDB 2026.2.Mm, WikiPathways
Description: Delta Notch signaling pathway
Exact source: WP265

Members (82):
- Adam10 (a disintegrin and metallopeptidase domain 10)
- Adam17 (a disintegrin and metallopeptidase domain 17)
- Akt1 (Akt serine/threonine kinase 1)
- Aph1b (aph1 homolog B, gamma secretase subunit)
- App (amyloid beta precursor protein)
- Ascl1 (achaete-scute family bHLH transcription factor 1)
- Ccn3 (cellular communication network factor 3)
- Cdk2 (cyclin dependent kinase 2)
- Cir1
- Cntf (ciliary neurotrophic factor)
- Cntfr (ciliary neurotrophic factor receptor)
- Cntn1 (contactin 1)
- Cul1 (cullin 1)
- Dll1 (delta like canonical Notch ligand 1)
- Dll4 (delta like canonical Notch ligand 4)
- Dtx1 (deltex 1, E3 ubiquitin ligase)
- Egf (epidermal growth factor)
- Egfr (epidermal growth factor receptor)
- Ep300 (E1A binding protein p300)
- Fbxw7 (F-box and WD-40 domain protein 7)
- Fhl1 (four and a half LIM domains 1)
- Furin (furin, paired basic amino acid cleaving enzyme)
- Gsk3b (glycogen synthase kinase 3 beta)
- Hdac1 (histone deacetylase 1)
- Hdac2 (histone deacetylase 2)
- Hes1 (hes family bHLH transcription factor 1)
- Hes5 (hes family bHLH transcription factor 5)
- Hes6 (hairy and enhancer of split 6)
- Hey1 (hairy/enhancer-of-split related with YRPW motif 1)
- Hey2 (hairy/enhancer-of-split related with YRPW motif 2)
- Hivep3 (human immunodeficiency virus type I enhancer binding protein 3)
- Itch (itchy, E3 ubiquitin protein ligase)
- Jag1 (jagged 1)
- Jag2 (jagged 2)
- Jak2 (Janus kinase 2)
- Jun (Jun proto-oncogene, AP-1 transcription factor subunit)
- Lck (lck proto-oncogene, Src family tyrosine kinase)
- Lef1 (lymphoid enhancer binding factor 1)
- Lfng (LFNG O-fucosylpeptide 3-beta-N-acetylglucosaminyltransferase)
- Magea1 (MAGE family member A1)
- Maml1 (mastermind like transcriptional coactivator 1)
- Maml2 (mastermind like transcriptional coactivator 2)
- Maml3 (mastermind like transcriptional coactivator 3)
- Mapk1 (mitogen-activated protein kinase 1)
- Mapk3 (mitogen-activated protein kinase 3)
- Mef2c (myocyte enhancer factor 2C)
- Mfng (MFNG O-fucosylpeptide 3-beta-N-acetylglucosaminyltransferase)
- Ncor1 (nuclear receptor co-repressor 1)
- Ncor2 (nuclear receptor co-repressor 2)
- Ncstn (nicastrin)
- Nfkbia (nuclear factor of kappa light polypeptide gene enhancer in B cells inhibitor, alpha)
- Notch1 (notch 1)
- Notch2 (notch 2)
- Notch3 (notch 3)
- Notch4 (notch 4)
- Numb (NUMB endocytic adaptor protein)
- Numbl (numb-like)
- Pik3r1 (phosphoinositide-3-kinase regulatory subunit 1)
- Pik3r2 (phosphoinositide-3-kinase regulatory subunit 2)
- Pofut1 (protein O-fucosyltransferase 1)
- Psen1 (presenilin 1)
- Psen2 (presenilin 2)
- Psenen (presenilin enhancer gamma secretase subunit)
- Rbpj (recombination signal binding protein for immunoglobulin kappa J region)
- Rela (Rela proto-oncogene, NFKB subunit)
- Ring1 (ring finger protein 1)
- Sap30 (Sin3A associated protein 30)
- Sin3a (SIN3 transcription regulator family member A)
- Skp1 (S-phase kinase-associated protein 1)
- Skp2 (S-phase kinase-associated protein 2)
- Smad1 (SMAD family member 1)
- Smad3 (SMAD family member 3)
- Smad4 (SMAD family member 4)
- Snw1 (SNW domain containing 1)
- Spen (spen family transcription repressor)
- Stat3 (signal transducer and activator of transcription 3)
- Tcf3 (transcription factor 3)
- Tle1 (transducin-like enhancer of split 1)
- Trp53 (transformation related protein 53)
- Wdr12 (WD repeat domain 12)
- Yy1 (YY1 transcription factor)
- Zfpm1 (zinc finger protein, multitype 1)
